Organism: Homo sapiens
Source: DGIdb

Targets (10):
- TP53 (tumor protein p53): JAX-CKB
- MAP3K9 (mitogen-activated protein kinase kinase kinase 9): inhibitor; ChEMBL, GuideToPharmacology, TTD
- RPS6KA6 (ribosomal protein S6 kinase A6): DTC
- MAP3K10 (mitogen-activated protein kinase kinase kinase 10): inhibitor; ChEMBL, GuideToPharmacology
- MAP3K13 (mitogen-activated protein kinase kinase kinase 13): inhibitor; ChEMBL
- MAP3K11 (mitogen-activated protein kinase kinase kinase 11): inhibitor; ChEMBL, DTC, GuideToPharmacology
- RPS6KA1 (ribosomal protein S6 kinase A1): DTC
- MAP4K4 (mitogen-activated protein kinase kinase kinase kinase 4): DTC
- MAP3K12 (mitogen-activated protein kinase kinase kinase 12): inhibitor; ChEMBL, GuideToPharmacology
- TNIK (TRAF2 and NCK interacting kinase): DTC

Compound: CEP-1347
